Phenotype: Focal pedal automatism seizure
Species: Homo sapiens
Database: Human Phenotype Ontology gene annotations
Description: A type of focal automatism seizure characterized by coordinated bilateral or unilateral movements of the feet or legs at onset. The movement is more reminiscent of normal movements in amplitude, and is less frenetic or rapid in comparison to the movements seen in focal hyperkinetic seizures involving the legs.
Identifier: HP:0032901
Parent terms: is a Focal automatism seizure

Genes with this phenotype in their diseases (4):
- ATP1A2 (ATPase Na+/K+ transporting subunit alpha 2): Familial or sporadic hemiplegic migraine (ORPHA:569, frequent)
- CACNA1A (calcium voltage-gated channel subunit alpha1 A): Familial or sporadic hemiplegic migraine (ORPHA:569, frequent)
- PRRT2 (proline rich transmembrane protein 2): Familial or sporadic hemiplegic migraine (ORPHA:569, frequent)
- SCN1A (sodium voltage-gated channel alpha subunit 1): Familial or sporadic hemiplegic migraine (ORPHA:569, frequent)
